Organism: Homo sapiens
Source: Rat Genome Database disease ontology annotations
Evidence codes: EXP inferred from experiment; IAGP association of genotype and phenotype

Genes annotated directly (1):
- COL9A2 (collagen type IX alpha 2 chain): EXP from CTD; IAGP from ClinVar; IAGP from OMIM; 9 more

Disease: multiple epiphyseal dysplasia 2
A multiple epiphyseal dysplasia due to collagen 9 anomaly that has material basis in heterozygous mutation in the COL9A2 gene on chromosome 1p34.
Identifier: DOID:0070298
Synonyms: EDM2
Parent terms: is a autosomal dominant disease; is a multiple epiphyseal dysplasia due to collagen 9 anomaly
